Relations of Homo sapiens MUC15 in MSigDB transcription factor motif sets, through Pathway Commons

MUC15 has its expression controlled by ATP12A; HNF1A; PAX2; REPIN1; TFAP4; VSX1.